Organism: Rattus norvegicus
Source: Gene Ontology annotations
Aspect: molecular function
Evidence codes: IBA biological aspect of ancestor; IEA electronic annotation; ISO sequence orthology; ISS sequence or structural similarity

Genes annotated directly (14):
- Chtf18 (chromosome transmission fidelity factor 18): contributes to, IBA; IEA; ISO
- Chtf8 (chromosome transmission fidelity factor 8): contributes to, ISS; ISO
- Dna2: enables, ISS
- Dscc1 (DNA replication and sister chromatid cohesion 1): contributes to, ISO
- Helb: enables, IEA; ISO
- Helq: enables, IBA
- Pif1: enables, IEA; ISO
- Polq (DNA polymerase theta): enables, IEA; ISO
- Rfc2 (replication factor C subunit 2): contributes to, ISS; IEA; ISO
- Rfc3 (replication factor C subunit 3): contributes to, ISO
- Rfc4 (replication factor C subunit 4): contributes to, IEA; ISO
- Rfc5 (replication factor C subunit 5): contributes to, IEA; ISO
- Slc25a16 (solute carrier family 25 member 16): enables, ISS
- Wrnip1: enables, IBA

Genes annotated directly: contributes to, IBA (4):
Mcm2, Mcm3, Mcm4, Mcm8

Further genes annotated to more specific terms (1):
Dhx9

GO term: single-stranded DNA helicase activity
Catalysis of the reaction: ATP + H2O = ADP + phosphate, in the presence of single-stranded DNA; drives the unwinding of a DNA helix.
Identifier: GO:0017116
Synonyms: single-stranded DNA-dependent ATP-dependent DNA helicase activity; single-stranded DNA-dependent ATPase activity; ssDNA-dependent ATP-dependent DNA helicase activity; ssDNA-dependent ATPase activity
Parent terms: is a DNA helicase activity
Child terms with annotated genes: single-stranded 3'-5' DNA helicase activity (2)
